Organism: Homo sapiens
Source: Harmonizome dataset DISEASES Text-mining Gene-Disease Association Evidence Scores 2025
Set type: disease
Association: gene-disease associations from automated text-mining of biomedical literature
Measurement: association by text-mining

Genes (303):
PRL, TRH, POMC, PRLR, GNRH1, SHBG, DRD2, AMH, IGF1, HTR2A, INS, HTR1A, KISS1, HTR2C, GHRH, SST, CYP2D6, CSH1, MEN1, TRIM32, CSH2, TBX19, LEP, OXT, GH1,
HTR2B, AVP, GHR, DRD3, ESR1, CRH, CYP19A1, GPR101, PTH, GH2, AIP, TH, GNRHR, FSHR, VIP, FSHB, DDC, ADIPOQ, TPO, STAT5B, POU1F1, CYP3A4, STAT5A, NPY, IL6,
CRP, GCG, TAC3, GHRL, SSTR5, TG, BGLAP, ALB, GNAS, KISS1R, CYP1A2, MAOB, TSHB, CYP17A1, PRLH, PPIG, JAK2, NR5A1, MAOA, PROP1, TNF, SLC6A3, ESR2, INSR, IGFBP3,
SLC18A2, LHCGR, IL1B, GAST, FGA, DENND1A, DRD4, AR, SSTR2, CYP11A1, COMT, SLC6A4, DRD1, SERPINA7, PRKAR1A, AKT1, HTR1B, GAL, HSD3B1, TNFSF11, PRKACB, PDYN, TGFB1, GPT, PGR,
TNFRSF11B, HTR1D, HTR7, PRKACG, PDE5A, GHRHR, PRKACA, CYP2C19, SLC2A4, IGFBP1, ANKK1, IFNG, IL2, OMA1, HRH1, ARRB2, BDNF, ACE, LEPR, PXDNL, REN, PXDN, HESX1, GHSR, TP53,
IGSF1, SYP, SERPINE1, CHGA, PPARG, GDF9, STAR, RHCG, PROKR2, TAC1, FOS, HCRT, IL10, BMP15, PHOX2B, SSTR1, CD4, MTOR, HTR6, HRH2, CYP21A2, MTHFR, PPY, USP8, IRS1,
F2, ESX1, IL1A, LRTOMT, CDKN1B, AOPEP, ACTB, IGF2, CD1A, EGF, BCL2, STAT3, PIK3CG, GRM2, PIK3CA, MEA1, AGRP, MC4R, PIK3CD, DHRS11, PIK3CB, SERPINA6, ANOS1, TACR3, LALBA,
UGT1A4, ATP12A, RAMP2, PTHLH, CYP2C9, HSD3B2, DRD5, TAAR1, LGALS1, ATP4A, FST, TRHR, CD1E, PDE10A, LHX3, GAPDH, CD8A, NTS, ADRA2A, NR3C1, CD1B, AGT, FGF2, HNF1A, ATP5PO,
RETN, SMR3A, MAPK3, LHX4, MLN, CISH, RETNLB, CSN2, UNK, CD68, KCNH2, ARRB1, AMHR2, CYP3A5, CCL2, SSTR3, LPL, KLK3, RAB5B, TSHR, HOXA10, CD1C, APOB, OXTR, DBH,
LHB, GAD1, SERPINC1, CD1D, SLCO2A1, CREB1, IL4, NKX2-1, ABCB1, GPER1, NCAM1, HTR5A, CCK, NAMPT, TRHDE, TGFA, AFP, SLC6A2, USP48, FGF8, ADRB2, SNED1, GLP1R, GRM3, CASP3,
IL17A, HMGA2, HTR3A, MGMT, IGF1R, IRF1, PIK3C3, EPO, PNMT, FGF4, DISC1, CTSD, CTNNB1, FBN3, NGF, NR3C2, RRAD, BRAF, TOX3, PTTG1, SOX3, F3, FGF23, CDC73, PAEP,
GDNF, ERBB2, PVALB, PCNA, CXCL8, LIF, IFNA1, NPFFR1, PLG, CD40LG, SERPINA12, FOXO1, NOS3, OPRM1, FGF17, GATA3, GRIN2B, TPH1, SLC35A2, TNP1, FGF9, HSD11B2, FGF18, GPX3, FGF10,
QDPR, FAM90A1, FMR1

Gene list: Hyperprolactinemia
An acquired metabolic disease that has_material_basis_in the presence of abnormally-high levels of prolactin in the blood. (Human Disease Ontology, DOID_12700)
